Organism: Homo sapiens
Source: Probes & Drugs

Targets (5):
- HTT (huntingtin): biochemical pActivity 6.1
- KDM4E (lysine demethylase 4E): biochemical pActivity 4.4
- LMNA (lamin A/C): biochemical pActivity 4.9
- PTPN11 (protein tyrosine phosphatase non-receptor type 11): biochemical pActivity 5.0
- RORC (RAR related orphan receptor C): biochemical pActivity 4.65

Compound: WAY-352516
